# Velosulin

Organism: Homo sapiens
Source: DSigDB
Evidence: text mining of abstracts

Genes named with it (1):
- INS (insulin): PMID 19547910, 21299583, 20855094, 20308712, 24041697, 19682540
